Activated B cell, Bile duct, Cholangiocarcinoma
Homo sapiens, CellMarker 2.0

Cell Ontology: CL:0000236
Papers: PNOC Expressed by B Cells in Cholangiocarcinoma Was Survival Related and LAIR2 Could Be a T Cell Exhaustion Biomarker in Tumor Microenvironment: Characterization of Immune Microenvironment Combining Single-Cell and Bulk Sequencing Technology. Frontiers in immunology 2021 (PMID 33841428)
Tissue: Bile duct
Condition: Cholangiocarcinoma

Marker genes (7):
- CD27 (CD27 molecule): experiment (PMID 33841428)
- CD38 (CD38 molecule): experiment (PMID 33841428)
- CD79A (CD79a molecule): experiment (PMID 33841428)
- CD86 (CD86 molecule): experiment (PMID 33841428)
- FCRL5 (Fc receptor like 5): experiment (PMID 33841428)
- RNA_CD19: experiment (PMID 33841428)
- RNA_PNOC: experiment (PMID 33841428)
